microRNA set: Dental Enamel Hypoplasia
Species: Homo sapiens
Database: miEAA, HMDD precursor

microRNAs (1):
hsa-mir-675
